combined oxidative phosphorylation deficiency 44
Rattus norvegicus, Alliance of Genome Resources disease annotations

A combined oxidative phosphorylation deficiency that has material basis in homozygous or compound heterozygous mutation in the FASTKD2 gene on chromosome 2q33.

Identifier: DOID:0070424
Synonyms: COXPD44; FASTKD2-related condition
Parent terms: is a autosomal recessive disease; is a combined oxidative phosphorylation deficiency
Evidence codes: IEA electronic annotation

Associated genes (1):
- Fastkd2 (FAST kinase domains 2): implicated via orthology, IEA based on FASTKD2 (Hsa)
